regulation of T cell mediated immunity
Mus musculus, miEAA, miRPathDB GO Biological process mature

microRNAs (18):
mmu-miR-3077-3p, mmu-miR-3074-1-3p, mmu-miR-1224-5p, mmu-miR-378a-3p, mmu-miR-291a-5p, mmu-miR-409-3p, mmu-miR-335-5p, mmu-miR-331-3p, mmu-miR-486b-5p, mmu-miR-1968-5p, mmu-miR-486a-5p, mmu-miR-5133, mmu-miR-328-3p, mmu-miR-3058-5p, mmu-miR-673-3p, mmu-miR-291b-5p, mmu-miR-3475-3p, mmu-miR-493-3p
